Organism: Homo sapiens
Source: Alliance of Genome Resources disease annotations
Evidence codes: IAGP association of genotype and phenotype

Associated genes (1):
- RTEL1 (regulator of telomere elongation helicase 1): implicated, IAGP

Disease: autosomal recessive dyskeratosis congenita 5
A dyskeratosis congenita that has material basis in an autosomal recessive mutation of the RTEL1 gene on chromosome 20q13.33.
Identifier: DOID:0070022
Synonyms: DKCB5
Parent terms: is a Autosomal Recessive Dyskeratosis Congenita
